Organism: Homo sapiens
Source: Enrichr library Rummagene signatures
Set type: gene sets mined from supplementary tables of open-access papers
Resource: https://rummagene.com/

Labelled up (17):
ATF3, AURKA, CBR3, DEPP1, ENO2, GADD45B, JUNB, LGALS1, MYBL2, RARRES2, RPL18A, RPL32, RPLP2, RPS21, RPS5, SERPINE1, ZFP36

Gene list: PMC6591244-41598 2019 45665 MOESM5 ESM.xlsx-UP-Unnamed 1
Study: PMC6591244
